(R)-4-Amino-3-hydroxybutyric Acid
Homo sapiens, Probes & Drugs

Targets (21):
- GABRA1 (gamma-aminobutyric acid type A receptor subunit alpha1): biochemical pActivity 6.0
- GABRA2 (gamma-aminobutyric acid type A receptor subunit alpha2): biochemical pActivity 6.0
- GABRA3 (gamma-aminobutyric acid type A receptor subunit alpha3): biochemical pActivity 6.0
- GABRA4 (gamma-aminobutyric acid type A receptor subunit alpha4): biochemical pActivity 6.0
- GABRA5 (gamma-aminobutyric acid type A receptor subunit alpha5): biochemical pActivity 6.0
- GABRA6 (gamma-aminobutyric acid type A receptor subunit alpha6): biochemical pActivity 6.0
- GABRB1 (gamma-aminobutyric acid type A receptor subunit beta1): biochemical pActivity 6.0
- GABRB2 (gamma-aminobutyric acid type A receptor subunit beta2): biochemical pActivity 6.0
- GABRB3 (gamma-aminobutyric acid type A receptor subunit beta3): biochemical pActivity 6.0
- GABRD (gamma-aminobutyric acid type A receptor subunit delta): biochemical pActivity 6.0
- GABRE (gamma-aminobutyric acid type A receptor subunit epsilon): biochemical pActivity 6.0
- GABRG1 (gamma-aminobutyric acid type A receptor subunit gamma1): biochemical pActivity 6.0
- GABRG2 (gamma-aminobutyric acid type A receptor subunit gamma2): biochemical pActivity 6.0
- GABRG3 (gamma-aminobutyric acid type A receptor subunit gamma3): biochemical pActivity 6.0
- GABRP (gamma-aminobutyric acid type A receptor subunit pi): biochemical pActivity 6.0
- GABRQ (gamma-aminobutyric acid type A receptor subunit theta): biochemical pActivity 6.0
- GABRR1 (gamma-aminobutyric acid type A receptor subunit rho1): cellular pActivity 4.72
- SLC6A1 (solute carrier family 6 member 1): biochemical pActivity 4.17
- SLC6A11 (solute carrier family 6 member 11): biochemical pActivity 4.17
- SLC6A12 (solute carrier family 6 member 12): biochemical pActivity 4.17
- SLC6A13 (solute carrier family 6 member 13): biochemical pActivity 4.17
